# addictive

Organism: Homo sapiens
Source: Harmonizome dataset GeneRIF Biological Term Annotations
Set type: biological term
Association: gene-biological term associations from literature-supported statements describing functions of genes
Measurement: association by literature curation

Genes (11):
DRD2, NRXN3, DRD4, CYP2D6, FAAH, DTNBP1, ANKK1, SLC6A4, BCHE, SLC6A3, OPA1
